GOCC_U4ATAC_U6ATAC_X_U5_TRI_SNRNP_COMPLEX
Homo sapiens, MSigDB 2026.2.Hs, GO cellular component

U4atac/U6atac x U5 tri-snRNP complex

Exact source: GO:0071009

Members (28):
CENATAC, DDX23, EFTUD2, LSM2, LSM3, LSM4, LSM5, LSM6, LSM7, LSM8, PRPF3, PRPF31, PRPF4, PRPF6, PRPF8, SART1, SNRNP200, SNRNP40, SNRPB, SNRPD1, SNRPD2, SNRPD3, SNRPE, SNRPF, SNRPG,
SNU13, TXNL4B, USP39
